Compounds and their targets, Probes & Drugs
Organism: Homo sapiens

PD145184: BRD2 (biochemical pActivity 5.66); BRD3 (biochemical pActivity 5.82); BRD4 (biochemical pActivity 5.62)
PD145166: BRD2 (biochemical pActivity 5.66); BRD4 (biochemical pActivity 5.57); BRD3 (biochemical pActivity 5.96)
PD145199: BRD2 (biochemical pActivity 5.75); BRD4 (biochemical pActivity 5.52); BRD3 (biochemical pActivity 5.7)
iBRD4-BD1: BRD2 (biochemical pActivity 5.85); BRD3 (biochemical pActivity 5.06); BRD4 (biochemical pActivity 6.88; cellular pActivity 6.09)
Pyrrolo-pyrrolone derivative 3: BRD2 (biochemical pActivity 7.89); BRD3 (biochemical pActivity 7.92); CREBBP (biochemical pActivity 4.85)
PD215277: BRD2 (cellular pActivity 6.6); BRD3 (cellular pActivity 6.72); BRD4 (cellular pActivity 6.74)
PD172977: BRD2 (cellular pActivity 6.67); BRD4 (cellular pActivity 5.98); CRBN (cellular pActivity 7.44)
TC AC 28: BRD2 (cellular pActivity 6.73); BRD4 (cellular pActivity 6.79)
BD-7163: BRD2 (cellular pActivity 7.3); BRD4 (cellular pActivity 9.4)
BD-7102: BRD2 (cellular pActivity 9.52); BRD3 (cellular pActivity 9.4); BRD4 (cellular pActivity 10.0)
BIC1: BRD2 (inhibitor; biochemical pActivity 4.55)
ET bromodomain inhibitor: BRD2 (inhibitor; biochemical pActivity 4.91)
ME bromodomain inhibitor: BRD2 (inhibitor; biochemical pActivity 6.17; cellular pActivity 7.08); BRD4 (cellular pActivity 6.74)
PD145191: BRD3 (biochemical pActivity 4.85); BRD2 (biochemical pActivity 4.89); BRD4 (biochemical pActivity 4.7)
PD145175: BRD3 (biochemical pActivity 4.96); BRD4 (biochemical pActivity 4.82); BRD2 (biochemical pActivity 4.72)
PD145188: BRD3 (biochemical pActivity 5.07); BRD4 (biochemical pActivity 4.89); BRD2 (biochemical pActivity 4.92)
PD145185: BRD3 (biochemical pActivity 5.07); BRD4 (biochemical pActivity 5.13); BRD2 (biochemical pActivity 5.09)
PD145178: BRD3 (biochemical pActivity 5.09); BRD2 (biochemical pActivity 4.85); BRD4 (biochemical pActivity 4.92)
PD119779: BRD3 (biochemical pActivity 5.23); BRD2 (biochemical pActivity 5.22); BRD4 (biochemical pActivity 5.25)
PD119787: BRD3 (biochemical pActivity 5.32); BRD4 (biochemical pActivity 5.12); BRD2 (biochemical pActivity 5.37)
PD145194: BRD3 (biochemical pActivity 5.33); BRD4 (biochemical pActivity 5.22); BRD2 (biochemical pActivity 5.28)
PD145187: BRD3 (biochemical pActivity 5.38); BRD2 (biochemical pActivity 5.25); BRD4 (biochemical pActivity 5.19)
PD145197: BRD3 (biochemical pActivity 5.4); BRD4 (biochemical pActivity 5.35); BRD2 (biochemical pActivity 5.44)
PD145169: BRD3 (biochemical pActivity 5.52); BRD2 (biochemical pActivity 5.44); BRD4 (biochemical pActivity 5.5)
PD119789: BRD3 (biochemical pActivity 5.68); BRD2 (biochemical pActivity 5.82); BRD4 (biochemical pActivity 5.55)
PD145195: BRD3 (biochemical pActivity 5.72); BRD2 (biochemical pActivity 5.7); BRD4 (biochemical pActivity 5.58)
PD145201: BRD3 (biochemical pActivity 6.0); BRD2 (biochemical pActivity 5.96); BRD4 (biochemical pActivity 5.75)
PD145202: BRD3 (biochemical pActivity 6.16); BRD4 (biochemical pActivity 5.96); BRD2 (biochemical pActivity 6.05)
PD145183: BRD3 (biochemical pActivity 6.16); BRD4 (biochemical pActivity 6.0); BRD2 (biochemical pActivity 6.1)
PD119781: BRD3 (biochemical pActivity 6.35); BRD4 (biochemical pActivity 5.79); BRD2 (biochemical pActivity 5.85)
Pyrrolo-pyrrolone derivative 4: BRD3 (biochemical pActivity 7.72)
GXF14: BRD3 (biochemical pActivity 7.81; cellular pActivity 7.81); BRD2 (cellular pActivity 7.74); BRD4 (cellular pActivity 7.36)
GXE118: BRD3 (biochemical pActivity 7.84; cellular pActivity 7.84); BRD4 (cellular pActivity 7.42); BRD2 (cellular pActivity 7.74)
GXE117: BRD3 (biochemical pActivity 7.86; cellular pActivity 7.86); BRD2 (cellular pActivity 7.71); BRD4 (cellular pActivity 7.52)
GXE99: BRD3 (biochemical pActivity 7.86; cellular pActivity 7.86); BRD2 (cellular pActivity 7.8); BRD4 (cellular pActivity 7.52)
GXF45: BRD3 (biochemical pActivity 7.94; cellular pActivity 7.94); BRD4 (cellular pActivity 7.68); BRD2 (cellular pActivity 7.92)
Pyrrolo-pyrrolone derivative 5: BRD3 (biochemical pActivity 7.96); CREBBP (biochemical pActivity 5.55)
GXF25: BRD3 (biochemical pActivity 7.96; cellular pActivity 7.96); BRD4 (cellular pActivity 7.63); BRD2 (cellular pActivity 7.92)
GXF15: BRD3 (biochemical pActivity 8.02; cellular pActivity 8.02); BRD2 (cellular pActivity 8.12); BRD4 (cellular pActivity 7.66)
GXF61: BRD3 (biochemical pActivity 8.04; cellular pActivity 8.04); BRD4 (cellular pActivity 7.59); BRD2 (cellular pActivity 8.02)
